Set: KOPN-8
Species: Homo sapiens
Database: Harmonizome dataset COSMIC Cell Line Gene Mutation Profiles
Description: cell line derived from haematopoietic_and_lymphoid_tissue (Cancer Cell Line Encyclopedia)
Set type: cell line
Association: gene-cell line associations by mutation of gene in cell line
Measurement: gene mutation by data aggregation

Genes (532):
AARS2, ABCC1, ABCC3, ABCC6, ABI3BP, ABTB1, ACTL6A, ACVR2A, ADAM12, ADAM15, ADAMTS12, ADAMTS2, ADCY7, ADCY8, ADGRG4, ADGRL2, ADSS2, AFTPH, AGO1, AHNAK, AHNAK2, AIP, AIPL1, AK7, ALDH16A1,
AMBRA1, AMOT, ANKEF1, ANKRD34B, ANKRD36, ANP32CP, AP4E1, APBA1, APBB3, APOBEC3G, APOL1, AQP5, ARHGAP9, ARHGEF17, ARID5A, ARMC2, ARMC5, ARSG, ASXL2, ASXL3, ATAD3B, ATG4B, ATL2, ATL3, ATP13A3,
ATP6AP1L, ATPAF2, ATXN2, ATXN7, B4GALT2, B4GALT6, BAHCC1, BBS1, BBS9, BHMT2, BIRC2, BLMH, BLTP1, BRD10, BRWD3, BTK, C2CD3, CA13, CACNA1A, CACNA1G, CACNA1S, CACNG8, CAMK1G, CAPRIN2, CCDC137,
CCDC74A, CCDC88C, CD14, CDC45, CDH13, CDK5RAP1, CEP350, CES1, CFDP1, CHRM1, CLCN2, CLCN7, CLEC2A, CLNK, CLSTN1, CNOT6L, COL17A1, COL18A1-AS1, COL28A1, COL9A2, CPA6, CREB5, CROCC, CRYBG2, CSMD1,
CSMD2, CSMD3, CT45A1, CTRC, CTSE, CTSF, CWH43, CYB5R3, CYFIP1, CYP2S1, D2HGDH, DDB1, DDX60L, DENND4B, DGKG, DLEC1, DMAP1, DMXL2, DNAH17, DNAH8, DNAH9, DOCK5, DOCK8, DOCK9, DOLK,
DPYD, DQX1, DSCAM, DSTYK, DTHD1, DTL, DUSP9, EFCAB3, EGFLAM, EIF3H, EIF4ENIF1, ELMOD1, ELP2, EN1, EP400, EPB41, EPHA5, ERCC6, ERV3-1, ETV7, EVI2A, EXPH5, F2RL2, F8, FAM120B,
FAM47E, FANCD2, FAT3, FBXO36, FBXW10B, FCGBP, FCHO1, FGF14, FKBP15, FLNA, FNDC1, FOSB, FOXD4, FRAS1, FREM3, FRG2C, FRMD3, FSD1, FSIP1, FTL, FYB1, GALNT3, GALNT8, GFUS, GLB1L,
GLRA3, GLRA4, GPA33, GPLD1, GTF2E1, GTPBP1, H19, H3-4, H6PD, HCRTR2, HDAC10, HDAC8, HERC2, HIVEP1, HLA-DRB5, HP, HPS4, HSPA4L, HSPG2, HSPH1, HVCN1, HYDIN, IBA57, IL11RA, INPP5K,
INSRR, IP6K3, IQCF1, ITGA9, ITGAX, ITGB2, ITPR3, JAKMIP2, JPH3, KCMF1, KCNU1, KCTD10, KCTD9P2, KHDC4, KHDRBS2, KIAA1217, KIF22, KIF2A, KLHL15, KRAS, KRI1, KRT72, KRT85, KRTAP13-1, KRTAP25-1,
LAG3, LAMA3, LAMA5, LIAS, LILRA6, LILRB5, LIX1L, LOXL4, LPL, LRCH3, LUZP1, LYAR, MACF1, MAP3K13, MAP3K14, MAP4, MAP4K1, MAP7D2, MAST4, MCC, MCF2L, MDGA2, MDM4, MED20, MEF2A,
MEIS2, MEP1B, METTL2B, MIER2, MMP13, MPP1, MRC2, MRGPRX3, MS4A6E, MTAP, MTIF2, MTMR4, MUC1, MUC16, MUC4, MUC6, MYH1, MYO9B, NARS1, NCAPD2, NEB, NEBL, NEK10, NEK11, NFATC3,
NFKBID, NFRKB, NGLY1, NHS, NINL, NIPAL1, NLGN1, NLRP13, NLRP2, NLRP7, NOL9, NOP14, NPIPB15, NPPB, NTPCR, NUP214, NUP93, NVL, NWD2, NXF1, OBSCN, OGDHL, OLFML2A, OPLAH, OR10A3,
OR2A7, OR4E2, OR4K17, OR5K4, OR6C1, OTOG, OTOGL, P4HA2, PAF1, PAK1, PALB2, PAPLN, PAXIP1, PCDH11X, PCDH19, PCDHB6, PCID2, PCLO, PDE4DIP, PDGFRB, PDIK1L, PDZD4, PEX13, PEX2, PGAP1,
PGK2, PHETA1, PIGW, PIK3C2B, PIP4K2A, PKD1L2, PKHD1, PLA2G4E, PLCD4, PLCE1, PLCG1, PLEKHG2, PLEKHM2, PLIN5, PLPP3, PLXNA2, PNLIP, PNMA2, PNPLA7, POLG2, POLR1A, POU4F2, PPP1R26, PRKDC, PROM1,
PROM2, PRX, PSG6, PSTPIP1, PTGS2, PTK2B, PTPDC1, PTPRE, PTPRN2, PTPRS, PVRIG, PWP2, PXK, QDPR, RABEP1, RABGGTA, RAET1L, RBM19, RCBTB1, RCL1, RELT, RFX1, RGPD4, RINT1, RMDN1,
RMDN2, RMI1, RNF135, RNF17, ROBO1, ROCK2, ROR2, RORC, RPAP1, RPF2, RPS3, RPS6KL1, RREB1, RRP12, RTKN2, RXFP1, RXYLT1, S100P, SAE1, SAFB2, SCAF1, SCIN, SCN3A, SCN8A, SCYL3,
SEC16B, SEC31A, SGSH, SH3BP1, SH3BP4, SH3TC1, SHARPIN, SHOX2, SHPK, SHROOM2, SLC22A3, SLC26A8, SLC30A4, SLC39A5, SLC44A3, SLC7A6, SLK, SMO, SND1, SNIP1, SOCS6, SOSTDC1, SPATA20, SPEN, SPHKAP,
SPTBN1, SPTBN2, SPTY2D1, SRF, SRGAP2, SRL, ST8SIA2, STARD3, STARD8, STIM2, STRA13, SULT1A1, SULT1C2, SYTL5, SZT2, TAF1, TAS2R14, TBX1, TBX4, TDRD9, TEAD3, TECRL, TECTA, TESPA1, TEX12,
TGM1, THBS4, THUMPD3, TM9SF2, TMEM131L, TMEM14C, TMEM174, TMEM255B, TMEM91, TNK2, TOPBP1, TOX4, TP53, TPCN2, TPH1, TPTE, TRANK1, TRAPPC3L, TRAT1, TRERF1, TRIM63, TRIP10, TRIP11, TSLIG3A, TSPYL1,
TTC21B, TTC3, TTC39B, TTF1, TTN, UBR5, UFSP2, UGGT2, UNC13B, UNC5B, USH2A, USP2, USP31, USP53, UTP25, VASH2, VLDLR, VPS13D, VPS26B, WASHC5, WDFY3, WDR36, WDR38, WNK2, XRCC3,
YTHDF2, ZBBX, ZBTB17, ZC3H14, ZFC3H1, ZFHX3, ZFHX4, ZFP64, ZMYND8, ZNF101, ZNF138, ZNF229, ZNF252P, ZNF324B, ZNF347, ZNF404, ZNF431, ZNF439, ZNF451, ZNF474, ZNF528, ZNF573, ZNF599, ZNF675, ZNF679,
ZNF699, ZNF730, ZNF746, ZNF786, ZNF839, ZNRF4, ZPBP2
